Organism: Xenopus tropicalis
Source: Alliance of Genome Resources disease annotations
Evidence codes: IEA electronic annotation

Associated genes (1):
- cdh23 (cadherin-related 23): implicated via orthology, IEA based on CDH23 (Hsa)

Disease: pituitary adenoma 5
A pituitary adenoma characterized by development of different types of familial or sporadic pituitary adenomas that has material basis in heterozygous mutation in the CDH23 gene on chromosome 10q22.1.
Identifier: DOID:0112008
Synonyms: PITA5; pituitary adenoma 5, multiple types
Parent terms: is a pituitary adenoma
